Organism: Homo sapiens
Source: DisGeNET, all sources
Class: Disease or Syndrome

Score 0.3 or more (13):
ADIPOQ, ADA, ADRB1, IL1B, PTGS2, ADCYAP1, AGT, BDKRB2, CAT, KNG1, LIPC, NOS2, TAC1

Score 0.1 to 0.3 (1):
- HRH3 (histamine receptor H3)

Score below 0.1, mostly text-mined (50):
FLNA, FSHMD1A, CD59, VPS51, MTOR, NOS3, TEK, TNF, ADRB2, AFP, AMPD1, ANGPT2, APOE, CAD, CYP2J2, DHCR24, DLD, ESR1, EXTL3, HGF, HMOX2, HRH1, HRH2, IFNB1, IL2,
IL9, IL10, ITGB2, LAD1, MMP9, MPO, MT-CO1, MT-CO2, NT5E, OSM, SERPINE1, PTH, PTGS1, PTPN11, PTX3, TBCC, HNF1A, VEGFA, ZNF143, CEBPZ, TREX1, MDFIC, P2RY12, C20orf181, MTCO2P12

Disease: Hyperemia
UMLS: C0020452
